Organism: Mus musculus
Source: Alliance of Genome Resources disease annotations
Evidence codes: IEA electronic annotation; TAS traceable author statement

Associated genes (7):
- Atp7a (ATPase, copper transporting, alpha polypeptide): implicated via orthology, IEA based on ATP7A (Hsa)
- Efemp1 (epidermal growth factor-containing fibulin-like extracellular matrix protein 1): implicated via orthology, IEA based on EFEMP1 (Hsa)
- Efemp2 (epidermal growth factor-containing fibulin-like extracellular matrix protein 2): implicated, TAS (Efemp2<tm1.1Chu>) PMID:26178373
- Eln (elastin): implicated via orthology, IEA based on ELN (Hsa)
- Fbln5 (fibulin 5): implicated, TAS (Fbln5<tm1Eno>) PMID:11805834; TAS (Fbln5<tm1Krc>) PMID:11805835 | implicated via orthology, IEA based on FBLN5 (Hsa)
- Ltbp1 (latent transforming growth factor beta binding protein 1): implicated via orthology, IEA based on LTBP1 (Hsa)
- Ltbp4 (latent transforming growth factor beta binding protein 4): implicated, TAS (Ltbp4<Gt(E301B04)Wrst>) PMID:25713297

Further genes annotated to more specific terms (9):
Aldh18a1, Atp6v0a2, Atp6v1a, Atp6v1e1, Atp7b, Mapre2, Pycr1, Pycr2, Tubb5

Disease: cutis laxa
A skin disease characterized by loose, hanging, wrinkled skin lacking in elasticity.
Identifier: DOID:3144
Synonyms: dermatolysis; dermatomegaly; loose skin
Parent terms: is a connective tissue disease; is a Genetic Skin Diseases
Child terms with annotated genes: autosomal dominant cutis laxa (3); occipital horn syndrome (2); wrinkly skin syndrome (1); multiple benign circumferential skin creases on limbs (2); Autosomal Recessive Cutis Laxa (9)
